Organism: Homo sapiens
Source: Harmonizome dataset HMDB Metabolites of Enzymes
Set type: metabolite
Association: protein-metabolite associations by manual literature curation
Measurement: association by literature curation

Genes (108):
CHPT1, PLCB2, RAF1, PLCZ1, PGS1, MOGAT1, CIT, PRKCE, PRKCQ, PRKD1, ROCK2, RASGRP2, ARHGEF28, UNC13A, PLCH1, PLPP1, DGAT2L6, MYO9B, PNLIPRP1, DGAT1, CDC42BPB, DGKE, CDC42BPA, PRKD3, PNPLA2,
ARHGAP29, PRKCB, BRAF, RASSF1, PNPLA4, STAC3, DAGLB, TRPC6, RASGRP4, DEF8, PLCB1, PLEKHM1, DGKA, CDIPT, UNC13B, PRKCD, PLCG1, TRPC7, MOGAT2, DAGLA, PRKD2, PLPP3, SGMS2, PLCB3, AKAP13,
ARHGEF2, DGKI, VAV3, AWAT2, LPL, TRPC3, PLCE1, CDS1, SGMS1, PLEKHM3, CDS2, GAL3ST1, PNLIPRP3, LIPC, PLCB4, LIPE, KSR1, PRKCZ, DGKB, PITPNM1, AWAT1, TNS2, AGK, MOGAT3, PLPP2,
PLCD4, PNPLA3, ARHGAP45, KSR2, PLCD1, SLC27A1, PLCD3, GMIP, PCYT1A, PRKCA, DGKH, DGKG, LIPG, RAPGEF2, PNLIP, PRKCI, ROCK1, LIPF, ARAF, CEL, DGKD, RASGRP1, CDC42BPG, UNC13C, DGAT2,
DGKQ, PLCH2, VAV2, PNLIPRP2, DGKK, PRKCH, PRKCG, PLCG2

Gene list: DG(22:5n6/0:0/18:4n3)
Link: http://www.hmdb.ca/metabolites/HMDB56361
